# IKBKB (inhibitor of nuclear factor kappa B kinase subunit beta)

Organism: Homo sapiens
Source: KEA3, PIPs library
Content: binding partners predicted by PIPs

Interacting proteins (31):
ARHGEF6, CALM2, CHN2, CYTH4, DOCK2, EGFR, ERBB2, GRB2, HCLS1, HSPA8, IL10RA, INSR, KDR, NFKBIA, PARD6A, PDGFRB, PPID, PRKCG, PRKCI, PRKCZ, REL, RELA, RIPK1, SMAD1, SMAD2,
SMAD3, STAT1, STAT5A, TGFB1, TYK2, ZAP70
